abnormal Brachet's cleft morphology
Xenopus laevis, Xenbase phenotype annotations

Any unspecified morphological anomaly of the Brachet's cleft, such as, for example, abnormal shape or colour.

Identifier: XPO:0102545
Synonyms: abnormal morphology of Brachet's cleft

Genes whose perturbation gives this phenotype (2):
- fzd7.L (frizzled class receptor 7 L homeolog): morpholino injection PMID:23562607
- fzd7.S (frizzled class receptor 7 S homeolog): morpholino injection PMID:23562607
